Organism: Mus musculus
Source: miEAA, miRWalk GO mature

microRNAs (12):
mmu-miR-136-5p, mmu-miR-142a-3p, mmu-miR-149-5p, mmu-miR-181a-5p, mmu-miR-19b-3p, mmu-miR-223-3p, mmu-miR-24-3p, mmu-miR-26a-5p, mmu-miR-324-3p, mmu-miR-34b-5p, mmu-miR-7b-5p, mmu-miR-9-5p

microRNA set: GO0006171 camp biosynthetic process
